Organism: Homo sapiens
Source: Probes & Drugs

Targets (7):
- GRIN2B (glutamate ionotropic receptor NMDA type subunit 2B): biochemical pActivity 7.14
- GRIN2D (glutamate ionotropic receptor NMDA type subunit 2D): biochemical pActivity 7.14
- GRIN2A (glutamate ionotropic receptor NMDA type subunit 2A): biochemical pActivity 7.14
- GRIN3A (glutamate ionotropic receptor NMDA type subunit 3A): biochemical pActivity 7.14
- GRIN2C (glutamate ionotropic receptor NMDA type subunit 2C): biochemical pActivity 7.14
- GRIN1 (glutamate ionotropic receptor NMDA type subunit 1): biochemical pActivity 7.14
- GRIN3B (glutamate ionotropic receptor NMDA type subunit 3B): biochemical pActivity 7.14

Compound: EAB 318
